Organism: Saccharomyces cerevisiae S288C
Source: Saccharomyces Genome Database phenotype annotations

Genes whose perturbation gives this phenotype (3):
- VOA1 (Voa1p): null, classical genetics PMID:28720834
- VMA21 (Vma21p): null, classical genetics PMID:28720834
- VMA11 (H(+)-transporting V0 sector ATPase subunit c'): null, classical genetics PMID:28720834

Phenotype: resistance to chemicals: increased (trifluoperazine)
Parent terms: is a resistance to chemicals: increased
